Organism: Homo sapiens
Source: Enrichr library BioPlex 2017
Set type: proteins that physically interact with the named protein or belong to its complex
Resource: http://bioplex.hms.harvard.edu/

Genes (17):
MPPE1, HMOX1, TRDN, PLTP, HMOX2, SEC22B, PON2, ADPGK, SCGB2A2, B3GNT1, LMAN2L, HSD11B1, NCEH1, FUT1, CSGALNACT2, PTCH1, UPK1A

Set: UGT8
